nimodipine
Homo sapiens, Harmonizome dataset Guide to Pharmacology Chemical Ligands of Receptors

A dihydropyridine that is 1,4-dihydropyridine which is substituted by methyl groups at positions 2 and 6, a (2-methoxyethoxy)carbonyl group at position 3, a m-nitrophenyl group at position 4, and an isopropoxycarbonyl group at position 5. An L-type calcium channel blocker, it acts particularly on cerebral circulation, and is used both orally and intravenously for the prevention and treatment of subarachnoid hemorrhage from ruptured intracranial aneurysm. (Chemical Entities of Biological Interest Ontology, CHEBI_7575)

Link: http://www.guidetopharmacology.org/GRAC/LigandDisplayForward?ligandId=2523
Set type: ligand (chemical)
Association: receptor-ligand (chemical) associations by expert curation
Measurement: association by literature curation

Genes (4):
- NR3C2 (nuclear receptor subfamily 3 group C member 2)
- CFTR (CF transmembrane conductance regulator)
- CACNA1D (calcium voltage-gated channel subunit alpha1 D)
- CACNA1C (calcium voltage-gated channel subunit alpha1 C)
